Pathway: Leptin
Species: Mus musculus
Database: Institute of Bioinformatics, Enrichment Map gene sets
Note: members projected from human orthologs

Genes (26):
Egfr, Grb2, Irs1, Irs2, Itgav, Itgb5, Jak2, Jak3, Khdrbs1, Lep, Lepr, Mapk1, Mapk14, Mapk3, Ncoa3, Pde3a, Pik3r1, Pik3r2, Prkcd, Prkce, Ptk2, Ptpn11, Slc2a4, Socs7, Sp1,
Stat3
